# RPL4

Organism: Homo sapiens
Source: miEAA, NPInter precursor

microRNAs (4):
- hsa-mir-1260b
- hsa-mir-32
- hsa-mir-107
- hsa-mir-6838
